response to iron ion starvation
Sus scrofa, Gene Ontology annotations

Any process that results in a change in state or activity of a cell or an organism (in terms of movement, secretion, enzyme production, gene expression, etc.) as a result of a starvation stimulus, deprivation of iron ion.

Identifier: GO:1990641
Parent terms: is a response to metal ion starvation
Aspect: biological process
Evidence codes: IBA biological aspect of ancestor; IEA electronic annotation

Genes annotated directly (3):
- HFE (homeostatic iron regulator): involved in, IBA
- DELE1 (DAP3 binding cell death enhancer 1): involved in, IEA
- EIF2AK1 (eukaryotic translation initiation factor 2 alpha kinase 1): involved in, IEA
